Organism: Homo sapiens
Source: DSigDB
Evidence: ChEMBL activity

Targets (6):
- CYP2D6 (cytochrome P450 family 2 subfamily D member 6 (gene/pseudogene))
- CYP2C19 (cytochrome P450 family 2 subfamily C member 19)
- CYP2C9 (cytochrome P450 family 2 subfamily C member 9)
- HSD17B10 (hydroxysteroid 17-beta dehydrogenase 10): Potency 10000.0 nM; Potency 25118.9 nM
- CYP3A4 (cytochrome P450 family 3 subfamily A member 4)
- CYP1A2 (cytochrome P450 family 1 subfamily A member 2)

Compound: ofloxacin
